# pathogenesis

Organism: Homo sapiens
Source: Harmonizome dataset Phosphosite Textmining Biological Term Annotations
Set type: biological term
Association: protein-biological term associations by occurrence of biological term in abstracts of publications describing phosphosite on protein
Measurement: association by text-mining

The set of specific processes that generate the ability of an organism to cause disease in another. (Gene Ontology, GO_0009405)

Genes (158):
ABCA1, ABL1, ACADVL, AGER, AKT1, AKT2, ALK, APEX1, APLP2, APP, ATM, ATR, ATXN1, ATXN10, ATXN3, BAD, BCAR1, BCL6, BCR, BTK, CAMK2A, CDK1, CDK9, CEBPB, COL4A3,
CREB1, CRK, CTNNB1, DAG1, DCX, DLG1, DLG4, DNM1L, DOK2, DPYSL2, EGFR, EIF2AK2, EIF2B5, EIF2S1, EIF4E, EIF4EBP1, EPOR, ERBB2, ESR1, FLNA, FOXA2, FOXO1, FOXO3, GJA1, GNAQ,
GRIA1, GRIN1, GSK3A, GSK3B, H2BC3, H3C1, HSPB1, HTRA2, HTT, IGF1R, IKBKB, IKZF1, INPPL1, INSR, IRS1, JAK1, JAK2, KMT2A, KRT18, KRT8, LEPR, LRP6, MAP2K1, MAP2K2, MAPK1,
MAPK14, MAPK3, MAPK8, MAPT, MARK2, MAZ, MDM2, MEF2D, MID1, MITF, MTOR, MYC, MYH9, NCF1, NCOR1, NF2, NFE2L1, NFKBIA, NOS2, NPM1, NSF, PFN2, PHB1, PIN1, PKD2,
PKM, PLCG2, PPARG, PPP1R12A, PPP1R1B, PPP2CA, PRKCA, PRKCD, PRKCZ, PRKD1, PRKN, PRL, PRLR, PSEN1, PSEN2, PSMC5, PTK2, PTK2B, PTPRA, PXN, RAF1, RB1, RELA, RET, RHOT1,
RHOT2, ROCK2, RPS6, RPS6KA4, RPS6KA5, RPS6KB1, RYR2, S100A9, SGK1, SIRT1, SNAPIN, SNCA, SNCAIP, SNCB, SRC, STAT1, STAT3, STAT5A, STK39, STOML2, TARDBP, TBK1, TGFBR1, TGFBR2, TNNI3,
TNNT2, TP53, TRAF3IP2, TSC1, TSC2, WWTR1, YWHAZ, ZBTB16
